Compound: NVP-ADW742
Species: Homo sapiens
Database: Probes & Drugs

Targets (30):
- AURKA (aurora kinase A): biochemical pActivity 5.4
- RPS6KB1 (ribosomal protein S6 kinase B1): biochemical pActivity 6.6
- BLK (BLK proto-oncogene, Src family tyrosine kinase): biochemical pActivity 6.7
- PLK4 (polo like kinase 4): biochemical pActivity 6.0
- NEK2 (NIMA related kinase 2): biochemical pActivity 5.7
- LCK (LCK proto-oncogene, Src family tyrosine kinase): biochemical pActivity 6.7
- ROCK2 (Rho associated coiled-coil containing protein kinase 2): biochemical pActivity 6.0
- ERBB4 (erb-b2 receptor tyrosine kinase 4): biochemical pActivity 5.7
- FLT3 (fms related receptor tyrosine kinase 3): biochemical pActivity 7.6
- MARK3 (microtubule affinity regulating kinase 3): biochemical pActivity 5.8
- LYN (LYN proto-oncogene, Src family tyrosine kinase): biochemical pActivity 6.5
- KDR (kinase insert domain receptor): biochemical pActivity 5.5
- FLT1 (fms related receptor tyrosine kinase 1): biochemical pActivity 6.4
- LIMK1 (LIM domain kinase 1): biochemical pActivity 5.4
- SRC (SRC proto-oncogene, non-receptor tyrosine kinase): biochemical pActivity 5.7
- INSR (insulin receptor): biochemical pActivity 7.4
- CSF1R (colony stimulating factor 1 receptor): biochemical pActivity 6.0
- FGFR1 (fibroblast growth factor receptor 1): biochemical pActivity 5.4
- CDC42BPA (CDC42 binding protein kinase alpha): biochemical pActivity 5.8
- PRKD2 (protein kinase D2): biochemical pActivity 5.8
- KIT (KIT proto-oncogene, receptor tyrosine kinase): biochemical pActivity 6.0
- AURKB (aurora kinase B): biochemical pActivity 5.9
- MARK2 (microtubule affinity regulating kinase 2): biochemical pActivity 5.9
- STK3 (serine/threonine kinase 3): biochemical pActivity 5.7
- FLT4 (fms related receptor tyrosine kinase 4): biochemical pActivity 5.2
- PRKCD (protein kinase C delta): biochemical pActivity 5.4
- CSNK1D (casein kinase 1 delta): biochemical pActivity 6.0
- ROCK1 (Rho associated coiled-coil containing protein kinase 1): biochemical pActivity 5.8
- CHEK2 (checkpoint kinase 2): biochemical pActivity 5.9
- IGF1R (insulin like growth factor 1 receptor): biochemical pActivity 6.7
